Cisapride
Homo sapiens, Enrichr library IDG Drug Targets 2022

Set type: protein targets of a drug or compound
Resource: https://drugcentral.org/

Genes (30):
- HTR1B (5-hydroxytryptamine receptor 1B)
- CYP2D6 (cytochrome P450 family 2 subfamily D member 6 (gene/pseudogene))
- ADRA1A (adrenoceptor alpha 1A)
- DRD1 (dopamine receptor D1)
- KCNH2 (potassium voltage-gated channel subfamily H member 2)
- HTR3D (5-hydroxytryptamine receptor 3D)
- HTR2C (5-hydroxytryptamine receptor 2C)
- ADRA2B (adrenoceptor alpha 2B)
- HTR7 (5-hydroxytryptamine receptor 7)
- CYP3A4 (cytochrome P450 family 3 subfamily A member 4)
- HTR2A (5-hydroxytryptamine receptor 2A)
- HTR1A (5-hydroxytryptamine receptor 1A)
- ADRA1D (adrenoceptor alpha 1D)
- ADRA2A (adrenoceptor alpha 2A)
- HTR3C (5-hydroxytryptamine receptor 3C)
- ADRA2C (adrenoceptor alpha 2C)
- HTR1D (5-hydroxytryptamine receptor 1D)
- HTR3A (5-hydroxytryptamine receptor 3A)
- SIGMAR1 (sigma receptor chaperone 1)
- HTR3E (5-hydroxytryptamine receptor 3E)
- HTR3B (5-hydroxytryptamine receptor 3B)
- HTR1F (5-hydroxytryptamine receptor 1F)
- DRD3 (dopamine receptor D3)
- SLC6A4 (solute carrier family 6 member 4)
- DRD2 (dopamine receptor D2)
- PGRMC1 (progesterone receptor membrane component 1)
- HMGCR (3-hydroxy-3-methylglutaryl-CoA reductase)
- ADRA1B (adrenoceptor alpha 1B)
- HTR4 (5-hydroxytryptamine receptor 4)
- HTR2B (5-hydroxytryptamine receptor 2B)
